Organism: Homo sapiens
Source: miEAA, miRPathDB GO Biological process mature

microRNAs (1):
- hsa-miR-218-5p

microRNA set: positive regulation of telomerase catalytic core complex assembly
